Gene list: GOBP_INTERMEDIATE_FILAMENT_BASED_PROCESS
Species: Homo sapiens
Database: MSigDB 2026.2.Hs, GO biological process
Description: intermediate filament-based process
Exact source: GO:0045103

Members (91):
ATP8A2 KRT6B KRT20 KRT39 VIM KRT18 KRT7 KRT16 KRT26 MTM1 ATF2 KRT9 BFSP2 KRT85 KRT38 KRT2 KRT19 DST KRT78 KLHL24 EPPK1 MACF1 AGFG1 SACK1H KRT31
KRT8 KRT71 NEFH BFSP1 PPL KRT25 KRT37 KRT5 KRT17 KRT75 INA SYNM KRT86 DNAJB6 KRT4 KRT15 KRT40 AGFG2 KRT10 KRT28 NEFL KRT36 KRT1 PLEC KRT34
NES KRT81 KRT33B SYNC KRT76 KRT82 KRT73 TOR1A PKP1 KRT13 ATXN3 EVPLL KRT84 KRT6A KRT23 DES KRT24 KRT72 EVPL NEFM KRT74 GFAP KRT79 KRT3 DSP
BBLN KRT12 KRT27 PRPH KRT83 KRT33A KRT80 TCHH KRT6C CSNK1A1 KRT32 SOD1 KRT14 PKP2 KRT77 KRT35
